GO term: neuronal dense core vesicle lumen
Species: Macaca mulatta
Database: Gene Ontology annotations
Description: The volume enclosed by a neuronal dense core vesicle membrane.
Identifier: GO:0099013
Parent terms: is a dense core granule lumen; part of neuronal dense core vesicle
Aspect: cellular component
Evidence codes: IBA biological aspect of ancestor; IEA electronic annotation

Genes annotated directly (4):
- PENK (proenkephalin): is active in, IBA
- VPS13A (vacuolar protein sorting 13 homolog A): located in, IEA
- IGF1 (insulin like growth factor 1): is active in, IEA
- PDYN (prodynorphin): is active in, IBA
